Organism: Arabidopsis thaliana
Source: miEAA, miRBase Seed family mature

microRNAs (1):
- ath-miR5012

microRNA set: UUUACUG
